Organism: Homo sapiens
Source: Probes & Drugs

Targets (4):
- CYP3A4 (cytochrome P450 family 3 subfamily A member 4): biochemical pActivity 5.98
- RORC (RAR related orphan receptor C): biochemical pActivity 4.68
- FTL (ferritin light chain): biochemical pActivity 4.5
- FFP: biochemical pActivity 4.75

Compound: PROPICONAZOLE
